Cardiobacterium hominis ATCC 15826: curated Gene Ontology annotations
Source: UniProt-GOA
Evidence codes: EXP inferred from experiment

homoserine O-succinyltransferase activity (molecular function, GO:0008899)
- metAS (Homoserine O-succinyltransferase): enables, EXP PMID:28581482
